Relations of Homo sapiens TNS4 in curated interaction databases, through Pathway Commons

TNS4 interacts with ABRAXAS2 (BioGRID) [PMID 33961781]; AR (IntAct/BioGRID) [PMID 24728074]; CARD9 (IntAct/BioGRID) [PMID 32296183]; CASP3 (BIND) [PMID 15806167]; CBL (BioGRID) [PMID 23774213, 34817293]; CIAO2A (BioGRID) [PMID 33961781]; CRYBB3 (BioGRID) [PMID 33961781]; CTRB1 (BIND) [PMID 15806167]; CYSRT1 (IntAct/BioGRID) [PMID 32296183]; DHFR (BioGRID) [PMID 33961781]; EGFR (IntAct/BioGRID) [PMID 16273093, 22973453, 34591642]; ERBB3 (IntAct/BioGRID) [PMID 16273093]; ERBB4 (BioGRID) [PMID 22973453]; GAB1 (IntAct/BioGRID) [PMID 24728074]; GPX1 (BioGRID) [PMID 33961781]; GSTCD (IntAct/BioGRID) [PMID 25814554]; HSF2BP (IntAct/BioGRID) [PMID 32296183]; KAZN (IntAct/BioGRID) [PMID 32296183]; KCTD4 (IntAct/BioGRID) [PMID 25814554]; MCM2 (BioGRID) [PMID 25963833]; MDH2 (BioGRID) [PMID 35831314]; MET (IntAct/BioGRID) [PMID 24728074]; NME4 (IntAct/BioGRID) [PMID 25814554]; NPAS1 (BioGRID) [PMID 33961781]; NR3C1 (BioGRID) [PMID 27803151].
TNS4 interacts with P4HA2 (IntAct/BioGRID) [PMID 25814554]; PIH1D1 (IntAct/BioGRID) [PMID 32296183]; PIK3R1 (IntAct/BioGRID) [PMID 25814554]; PPP3CA (IntAct/BioGRID) [PMID 32296183, 33961781]; PPP3CB (BioGRID) [PMID 33961781]; PPP3CC (BioGRID) [PMID 33961781]; PPP3R1 (BioGRID) [PMID 33961781]; QPRT (BioGRID) [PMID 33961781]; RABEP1 (IntAct/BioGRID) [PMID 32296183]; RPAIN (IntAct/BioGRID) [PMID 25814554]; SFN (IntAct/BioGRID) [PMID 15778465]; SOX2 (BioGRID) [PMID 34732716]; TRIM21 (IntAct/BioGRID) [PMID 32296183]; TRIM27 (IntAct/BioGRID) [PMID 32296183]; TXK (IntAct/BioGRID) [PMID 32296183]; UBXN6 (BioGRID) [PMID 33961781]; ZER1 (BioGRID) [PMID 33961781]; ZRANB1 (IntAct/BioGRID) [PMID 32296183]; ZYG11B (BioGRID) [PMID 33961781].